succinate dehydrogenase (quinone) activity
Candida albicans SC5314, Gene Ontology annotations

Catalysis of the reaction: a quinone + succinate = a quinol + fumarate.

Identifier: GO:0008177
Parent terms: is a succinate dehydrogenase activity; is a oxidoreductase activity, acting on the CH-CH group of donors, quinone or related compound as acceptor
Aspect: molecular function
Evidence codes: IBA biological aspect of ancestor

Genes annotated directly (2):
- SDH1 (succinate dehydrogenase flavoprotein subunit): enables, IBA
- SDH12 (Sdh12p): enables, IBA
